Organism: Arabidopsis thaliana
Source: miEAA, GO Annotations indirect mature

microRNAs (2):
- ath-miR396a-5p
- ath-miR396b-5p

microRNA set: regulation of nematode larval development (GO:0061062)
